GO term: rRNA (guanosine-2'-O-ribose)-methyltransferase activity
Species: Homo sapiens
Database: Gene Ontology annotations
Description: Catalysis of the reaction: S-adenosyl-L-methionine + rRNA = S-adenosyl-L-homocysteine + rRNA containing 2'-O-methylguanosine.
Identifier: GO:0070039
Synonyms: rRNA (guanosine-2'-O-)-methyltransferase activity
Parent terms: is a rRNA (guanine) methyltransferase activity; is a RNA 2'-O-methyltransferase activity
Aspect: molecular function
Evidence codes: EXP inferred from experiment; IMP mutant phenotype

Genes annotated directly (2):
- MRM3 (mitochondrial rRNA methyltransferase 3): enables, EXP PMID:24036117; EXP PMID:25074936; IMP PMID:35177605
- MRM1 (mitochondrial rRNA methyltransferase 1): enables, EXP PMID:25074936; IMP PMID:35177605
